Organism: Homo sapiens
Source: miEAA, NPInter precursor

microRNAs (2):
hsa-mir-191, hsa-mir-194-2

microRNA set: NONHSAG055530
